Phenotype: sensitive to G418
Species: Schizosaccharomyces pombe
Database: PomBase single-locus phenotype annotations
Description: A phenotype observed in the vegetative growth phase of the life cycle in which cells show increased sensitivity to G418. Cells stop growing (and may die) at a concentration of G418 that allows wild type cells to grow.
Identifier: FYPO:0000633
Synonyms: hypersensitive to G418; sensitive to G418 during vegetative growth; sensitive to Geneticin
Parent terms: is a increased sensitivity to chemical during vegetative growth

Genes whose perturbation gives this phenotype (5):
- snR88 (ncRNA): snR88::kanR(nt-249) (disruption, Null, cell growth assay) PMID:17222800
- bfr1 (plasma membrane brefeldin A efflux transporter Bfr1): bfr1delta (deletion, cell growth assay) PMID:21340088
- pmd1 (leptomycin transmembrane transporter Pmd1): pmd1delta (deletion, cell growth assay) PMID:21340088
- hal4 (serine/threonine protein kinase Hal4): hal4delta (deletion, cell growth assay) PMID:25793410
- atm1 (ABC family Fe transporter Atm1): atm1delta (deletion, cell growth assay) PMID:16849797
